Organism: Homo sapiens
Source: Harmonizome dataset GO Biological Process Annotations 2015
Set type: biological process

Genes (12):
- DSEL (dermatan sulfate epimerase like)
- BGN (biglycan)
- CHST12 (carbohydrate sulfotransferase 12)
- DSE (dermatan sulfate epimerase)
- CSPG5 (chondroitin sulfate proteoglycan 5)
- BCAN (brevican)
- CSPG4 (chondroitin sulfate proteoglycan 4)
- DCN (decorin)
- VCAN (versican)
- CHST14 (carbohydrate sulfotransferase 14)
- UST (uronyl 2-sulfotransferase)
- NCAN (neurocan)

Set: dermatan sulfate biosynthetic process
The chemical reactions and pathways resulting in the formation of dermatan sulfate, any glycosaminoglycan with repeats consisting of beta-(1,4)-linked L-iduronyl-beta-(1,3)-N-acetyl-D-galactosamine 4-sulfate units. (Gene Ontology, GO_0030208)
Link: http://amigo.geneontology.org/amigo/term/GO:0030208
